atrioventricular node cell differentiation
Mus musculus, Gene Ontology annotations

The process in which a relatively unspecialized cell acquires specialized features of an atrioventricular (AV) node cell. AV node cells are pacemaker cells that are found in the atrioventricular node.

Identifier: GO:0060922
Parent terms: is a cardiac septum cell differentiation; is a cardiac pacemaker cell differentiation; part of atrioventricular node development
Child terms with annotated genes: atrioventricular node cell development (4); atrioventricular node cell fate commitment (2)
Aspect: biological process
Evidence codes: IMP mutant phenotype

Genes annotated directly (1):
- Kcnj8 (potassium inwardly-rectifying channel, subfamily J, member 8): acts upstream of or within, IMP PMID:29666184

Further genes annotated to more specific terms (4):
Nkx2-5, Maml1, Tbx5, Bmpr1a
